Organism: Homo sapiens
Source: Enrichr library Rummagene signatures
Set type: gene sets mined from supplementary tables of open-access papers
Resource: https://rummagene.com/

Labelled up (24):
ABCC3, AGR2, CD24, CLIC6, COL10A1, CP, GDF15, GJB2, HABP2, HS6ST2, KIF26B, MMP1, MMP7, NEK2, PROM2, SERPIND1, SGPP2, SIX1, SPINK1, TFAP2A, TMEM45B, TMPRSS4, TOX3, WFDC2

Set: PMC8157630-12885 2021 8308 MOESM2 ESM.xlsx-Table S2-2 Up-regulated genes-Unnamed 1
Study: PMC8157630
